GO term: radial glial cell differentiation
Species: Canis lupus familiaris
Database: Gene Ontology annotations
Description: The process in which neuroepithelial cells of the neural tube give rise to radial glial cells, specialized bipotential progenitors cells of the brain. Differentiation includes the processes involved in commitment of a cell to a specific fate.
Identifier: GO:0060019
Parent terms: is a glial cell differentiation
Child terms with annotated genes: forebrain radial glial cell differentiation (1)
Aspect: biological process
Evidence codes: IEA electronic annotation

Genes annotated directly (1):
- FGF10 (fibroblast growth factor 10): involved in, IEA

Further genes annotated to more specific terms (1):
- METTL14 (methyltransferase 14, N6-adenosine-methyltransferase non-catalytic subunit)
